Organism: Canis lupus familiaris
Source: Gene Ontology annotations
Aspect: biological process
Evidence codes: IBA biological aspect of ancestor; IEA electronic annotation

Genes annotated directly (1):
- FERMT3 (FERM domain containing kindlin 3): involved in, IBA; IEA

Genes annotated directly: involved in, IEA (8):
- COL16A1 (collagen type XVI alpha 1 chain)
- CXCL12 (C-X-C motif chemokine ligand 12)
- FERMT2 (FERM domain containing kindlin 2)
- FN1 (fibronectin 1)
- ITGB1BP1
- KRIT1 (KRIT1 ankyrin repeat containing)
- MZB1 (marginal zone B and B1 cell specific protein)
- TLN1 (talin 1)

GO term: integrin activation
The aggregation, arrangement and bonding together of an integrin, a heterodimeric adhesion receptor formed by the non-covalent association of particular alpha and beta subunits, that lead to the increased affinity of the integrin for its extracellular ligands.
Identifier: GO:0033622
Synonyms: integrin complex activation; integrin complex assembly
Parent terms: is a protein-containing complex assembly
